# abnormal blood urea nitrogen level

Organism: Mus musculus
Source: Mouse Genome Informatics, Mammalian Phenotype annotations of single-gene genotypes
Further genes annotated only to more specific terms: 396

aberrant circulating concentration of nitrogen, in the form of urea; commonly used to measure renal function

Genes whose perturbation gives this phenotype (6):
- Actn4 (actinin alpha 4): Actn4<tm1Mrpk>/Actn4<tm1Mrpk> PMID:12782671
- Colec11 (collectin sub-family member 11): Colec11<tm1Lex>/Colec11<tm1Lex> PMID:27088797
- Fgf23 (fibroblast growth factor 23): Fgf23<tm1Tyam>/Fgf23<tm1Tyam> PMID:14966565
- Ikzf3 (IKAROS family zinc finger 3): Ikzf3<tm1Kge>/Ikzf3<tm1Kge> PMID:12574333
- Mep1a (meprin 1 alpha): Mep1a<tm1Bond>/Mep1a<tm1Bond> PMID:18971209
- Ube2j2 (ubiquitin-conjugating enzyme E2J 2): Ube2j2<em1(IMPC)Rbrc>/Ube2j2<em1(IMPC)Rbrc>

Identifier: MP:0005265
Synonyms: abnormal blood urea nitrogen; abnormal BUN
Parent terms: is a abnormal circulating urea level
Child terms with annotated genes: increased blood urea nitrogen level (302); decreased blood urea nitrogen level (97)
